GO term: SMN-Sm protein complex
Species: Arabidopsis thaliana
Database: Gene Ontology annotations
Description: A protein complex formed by the association of several methylated Sm proteins with the SMN complex; the latter contains the survival motor neuron (SMN) protein and at least eight additional integral components, including the Gemin2-8 and unrip proteins; additional proteins, including galectin-1 and galectin-3, are also found in the SMN-SM complex. The SMN-Sm complex is involved in spliceosomal snRNP assembly in the cytoplasm.
Identifier: GO:0034719
Parent terms: is a Sm-like protein family complex; part of cytoplasm
Child terms with annotated genes: SMN complex (6)
Aspect: cellular component
Evidence codes: IBA biological aspect of ancestor

Genes annotated directly: part of, IBA (6):
AT1G20580, AT3G07590, SmD3, AT4G02840, AT3G11500, SNRNP-G

Further genes annotated to more specific terms (6):
AT1G15470, AT1G52730, AT1G54385, AT2G42510, AT3G03970, AT3G15610
